Organism: Homo sapiens
Source: Enrichr library Jensen COMPARTMENTS
Set type: proteins located in a subcellular compartment
Resource: http://compartments.jensenlab.org/

Genes (9):
- RBBP4 (RB binding protein 4, chromatin remodeling factor)
- EED (embryonic ectoderm development)
- MTF2 (metal response element binding transcription factor 2)
- JARID2 (jumonji and AT-rich interaction domain containing 2)
- EZH2 (enhancer of zeste 2 polycomb repressive complex 2 subunit)
- HDAC2 (histone deacetylase 2)
- RBBP7 (RB binding protein 7, chromatin remodeling factor)
- SUZ12 (SUZ12 polycomb repressive complex 2 subunit)
- AEBP2 (AE binding protein 2)

Gene list: ESC/E(Z) complex
